GO term: glutamic-type peptidase activity
Species: Canis lupus familiaris
Database: Gene Ontology annotations
Description: Catalysis of the hydrolysis of peptide bonds in a polypeptide chain by a mechanism involving a glutamate/glutamine catalytic dyad.
Identifier: GO:0070002
Parent terms: is a peptidase activity
Aspect: molecular function
Evidence codes: IEA electronic annotation

Genes annotated directly (1):
- ASTL (astacin like metalloendopeptidase): enables, IEA
